STAT5B (signal transducer and activator of transcription 5B)
Homo sapiens, ChEA3 tissue library, lymphatic

Content: genes co-expressed with the factor in samples of this tissue

Co-expressed genes (300):
NR2C2, NLRP6, NR3C1, LITAF, CNOT6L, CLIP4, PIK3R1, HECA, NOP53, NDST2, IQGAP2, FYN, SORL1, CLEC4E, GPR155, AAK1, SEMA4D, ARRB2, RP11-647P12.2, ABCC1, FBXW2, STX11, KLF13, TBC1D15, CERK,
MBP, KHNYN, ZFP36L2, PGLYRP1, CH17-260O16.1, PDE3B, AGO4, PIK3IP1, BTN3A1, RNF24, DUSP16, ASB1, TRBV24OR9-2, ZBTB4, TRAV24, ZZEF1, CYP2D7, CTC1, ZDHHC18, SOS2, FPR1, RASAL3, CD6, MAN1C1, CCDC93,
OTUD6A, PPP2R5C, ETS1, ITK, PAQR8, MARK2, LGMNP1, ANKUB1, GIMAP1, FPR2, CSF2RA, RP11-567B20.2, ATXN1, APAF1, TMC5, ACTL10, IL6STP1, LRFN1, FOXO1, SLC24A4, DRD3, KIAA0232, RP1-292L20.2, RASA3, HDAC5,
BEST1, NLRP1, CD5, UST, PFKFB3, SCAND3, TRAV35, AP5B1, CREBRF, PCNX2, MSL1, RPL3, MS4A6A, AC108868.3, MAPK13, RPL23A, CSKMT, CYB561D1, CHUK, MSL2, CBX7, CD300LB, COLGALT2, TRAV38-1, GPRIN3,
CLEC7A, TRAV3, IL7R, CDKN1B, RBM43, OR10AH1P, SIGLEC18P, WDR26, STAT5A, TRAV27, TRO, SPOCK2, CPOX, NPM1P14, MEGF9, FAM117A, BTN3A3, RP11-849F2.10, GU182351.11, ZNF767P, ANKRD13D, GRK2, CNNM3, TRAF1, SARAF,
PRELID3BP4, HES7, SIPA1, PILRA, RP11-686D22.10, GALNT12, TIGIT, ATG2B, SLC7A8, DPEP2, ARL4C, TRAV10, SNHG28, SAP30L, OR2AI1P, SSH2, NSMCE3, KCTD19, PATL2, MTO1, RBSN, UBASH3A, BICDL1, PPP2R5A, TRAV7,
SSR4P1, MLLT6, XXBAC-BPG299F13.16, PITPNC1, EIF4E3, HDAC4, GCA, RP11-307I2.1, FYB1, RP11-701H24.9, DCP2, NATD1, AOAH, MSL3, CTD-2647E9.1, DKC1, PKD1P5, ATP5MGP7, ZC3HAV1, TRBV6-3, ZNF831, IRS2, HCG4, KB-1572G7.5, MAGEA7P,
C19orf48P, TBX21, CXCR2, TRBV6-8, TRABD2A, INTS15, RNF166, FMNL1, TXNL4A, SEPTIN14, SLC26A11, TRBV25-1, TRBV23OR9-2, ABCD2, ZNRF2, TRBV10-1, OLIG1, PRDM11, CLEC4D, C6orf62, NRF1, JMJD7-PLA2G4B, MCL1, FEM1B, MECP2,
JAK2, DDX39B, RP11-430A19.2, RP11-416K24.1, SRSF8, TSEN54, RUNX3, CYP2C44, ERN1, NDUFS7, PARP8, RRAGD, FAM78A, SPSB2, C11orf42, TBKBP1, RP11-486M3.2, PBXIP1, XXBAC-BPG34I8.3, GP5, NTNG2, CTC-523E23.10, ZNF429, TRAV19, TXNDC16,
FSD2, CST7, AC005822.1, CYP2R1, IGLCOR22-1, MAP3K2, TRAPPC10, CD7, PADI4, RORA, TRAV29DV5, TUBBP2, RP1-223D17.1, OBSCN-AS1, ATG2A, TRBV10-3, RPEP6, ARID5A, CTB-161J7.1, TRBV2, IRAK4, TRBV19, RANBP1, MRPL10, RP1-53C18.3,
LMTK1, STIMATE, BICRAL, CYLD, FRAT2, HSPE1P18, CDC5L, SERBP1P1, PHF2, PGPEP1, ISM1, SECTM1, SYTL3, IL10RB, RP11-712C7.2, RABGGTB, CCNT1, TRAV20, TRAV6, ZNF319, GU182353.5, NOP56, CTC-459F4.8, LPIN2, NAMPTP1,
CBL, RP4-539M6.19, CD177P1, GU182355.5, SUN2, PGAM1P3, RP11-402P6.3, RP11-402P6.4, TRAV25, CAPN10, HPS6, SBNO2, GMIP, RP11-474C8.5, GPR35, TRAV18, TNFRSF1B, TRAV12-3, RNF19A, DZIP1L, BTNL8, VNN3P, NTN5, IL10RA, ZFYVE28
